# RP11-552M11.8

Organism: Homo sapiens
Source: miEAA, NPInter mature

microRNAs (1):
- hsa-miR-106a-3p
